Organism: Mus musculus
Source: Enrichr library miRTarBase 2017
Set type: experimentally supported targets of a microRNA
Resource: http://mirtarbase.mbc.nctu.edu.tw/

Genes (123):
Adamts5, Aim2, Ankrd28, Ankrd29, Arhgef18, Arid3b, Arl5a, Atp1b3, Atp2b2, Bbx, Camkk2, Cbfa2t3, Cdc37l1, Cdh12, Cep170, Cnnm3, Coa5, Creb3l2, Csnk1e, Cxxc5, Dcaf17, Dck, Dcun1d1, Ddx3x, Dennd5b,
Deptor, Dis3l, Dmd, Dtna, Ephb2, Ercc6, Extl1, Fam163a, Faxc, Fgf13, Foxa1, Foxc2, Ftsj1, Fubp3, Fzd6, Gata1, Gpkow, Gpr107, Grhl1, Gucy2c, Hmg20a, Hnrnpul2, Hoxc4, Hycc2, Id1,
Igf1, Ints7, Itsn1, Jph1, Kcnh1, Kdm5d, Klf12, Kmt2a, Kpna1, Lhfpl3, Lrrtm4, Marchf1, Med28, Mllt3, Naaa, Ncam1, Ncapg2, Nhsl2, Noc3l, Npr3, Nudcd3, Nudt11, Pbx1, Pgpep1, Phc3,
Pkia, Pole4, Prkar2a, Prrg4, Ranbp3l, Rassf9, Rcor3, Rmi2, Rnd1, Rnf150, Robo1, Rras2, Rs1, S1pr3, Sall1, Samd8, Sdad1, Senp8, Sertad3, Spp1, Sh2d4a, Shisal2b, Six6, Slc14a2, Slc16a6,
Slc8a1, Slit3, Smad7, Sod2, Srrm4, Ston1, Stxbp5l, Tcp11l2, Tlr3, Tmco1, Tmem229a, Tmem245, Tmem33, Tnfaip6, Trerf1, Ttyh1, Usp54, Zbtb34, Zbtb8b, Zfp106, Zfp92, Zic1, ZNF208

Gene list: mmu-miR-3065-5p
